visceral heterotaxy 14
Rattus norvegicus, Alliance of Genome Resources disease annotations

A visceral heterotaxy that has material basis in homozygous or compound heterozygous mutation in the C1ORF127 gene on chromosome 1p36.

Identifier: DOID:0061123
Synonyms: HETEROTAXY, VISCERAL, 14, AUTOSOMAL; HTX14
Parent terms: is a Visceroatrial Heterotaxy, Autosomal Recessive
Evidence codes: IEA electronic annotation

Associated genes (1):
- Ciroz (ciliated left-right organizer protein containing ZP-N domains): implicated via orthology, IEA based on CIROZ (Hsa)
